# I band

Organism: Canis lupus familiaris
Source: Gene Ontology annotations
Aspect: cellular component
Evidence codes: IBA biological aspect of ancestor; IEA electronic annotation

A region of a sarcomere that appears as a light band on each side of the Z disc, comprising a region of the sarcomere where thin (actin) filaments are not overlapped by thick (myosin) filaments; contains actin, troponin, and tropomyosin; each sarcomere includes half of an I band at each end.

Genes annotated directly (2):
- KLHL40 (kelch like family member 40): is active in, IBA | located in, IEA
- MYL3 (myosin light chain 3): is active in, IBA | located in, IEA

Genes annotated directly: located in, IEA (11):
ANKRD2 TUFT1 SMTNL1 REM1 ANKRD1 MYZAP MYPN TTN CFL2 ACTC1 RYR1

Further genes annotated to more specific terms (84):
- A0A8I3MV57
- A0A8I3QB47
- ACTN2 (actinin alpha 2)
- ACTN3 (actinin alpha 3)
- AKAP4 (A-kinase anchoring protein 4)
- ASB2 (ankyrin repeat and SOCS box containing 2)
- ATP2B4 (ATPase plasma membrane Ca2+ transporting 4)
- BAG3 (BAG cochaperone 3)
- BMP10 (bone morphogenetic protein 10)
- C10orf71
- CACNA1D (calcium voltage-gated channel subunit alpha1 D)
- CASQ1 (calsequestrin 1)
- CASQ2 (calsequestrin 2)
- CAVIN4 (caveolae associated protein 4)
- CRYAB (crystallin alpha B)
- CSRP1 (cysteine and glycine rich protein 1)
- CSRP2 (cysteine and glycine rich protein 2)
- CSRP3 (cysteine and glycine rich protein 3)
- CTNNB1 (catenin beta 1)
- DBN1 (drebrin 1)
- DES (desmin)
- DNAJB4 (DnaJ heat shock protein family (Hsp40) member B4)
- DST (dystonin)
- FBP2 (fructose-bisphosphatase 2)
- FBXL22 (F-box and leucine rich repeat protein 22)
- FBXO32 (F-box protein 32)
- FHL2 (four and a half LIM domains 2)
- FHL3 (four and a half LIM domains 3)
- FHL5 (four and a half LIM domains 5)
- FKBP1B (FKBP prolyl isomerase 1B)
- FRG1 (FSHD region gene 1)
- GLRX3 (glutaredoxin 3)
- HOMER1 (homer scaffold protein 1)
- HRC (histidine rich calcium binding protein)
- ITGB1BP2 (integrin subunit beta 1 binding protein 2)
- JPH1 (junctophilin 1)
- JPH2 (junctophilin 2)
- KCNN1 (potassium calcium-activated channel subfamily N member 1)
- KCNN2 (potassium calcium-activated channel subfamily N member 2)
- KCNN3 (potassium calcium-activated channel subfamily N member 3)
- KY (kyphoscoliosis peptidase)
- LDB3 (LIM domain binding 3)
- LGALS7B (galectin 7B)
- MYO18B (myosin XVIIIB)
- MYOT (myotilin)
- MYOZ1 (myozenin 1)
- MYOZ2 (myozenin 2)
- MYOZ3 (myozenin 3)
- NEB (nebulin)
- NEBL (nebulette)
- NEXN (nexilin F-actin binding protein)
- NOS1 (nitric oxide synthase 1)
- NRAP (nebulin related anchoring protein)
- PALLD (palladin, cytoskeletal associated protein)
- PARVA (parvin alpha)
- PARVB (parvin beta)
- PDLIM1 (PDZ and LIM domain 1)
- PDLIM2 (PDZ and LIM domain 2)
- PDLIM3 (PDZ and LIM domain 3)
- PDLIM4 (PDZ and LIM domain 4)
- PDLIM5 (PDZ and LIM domain 5)
- PGM5 (phosphoglucomutase 5)
- PLEC (plectin)
- PPP1R12A (protein phosphatase 1 regulatory subunit 12A)
- PPP1R12B (protein phosphatase 1 regulatory subunit 12B)
- PPP2R5A (protein phosphatase 2 regulatory subunit B'alpha)
- RYR2 (ryanodine receptor 2)
- RYR3 (ryanodine receptor 3)
- SCN1A (sodium voltage-gated channel alpha subunit 1)
- SCN3B (sodium voltage-gated channel beta subunit 3)
- SCN5A (sodium voltage-gated channel alpha subunit 5)
- SMN (survival motor neuron)
- SRI (sorcin)
- STUB1 (STIP1 homology and U-box containing protein 1)
- SYNC (syncoilin, intermediate filament protein)
- SYNE2 (spectrin repeat containing nuclear envelope protein 2)
- SYNPO (synaptopodin)
- SYNPO2 (synaptopodin 2)
- SYNPO2L (synaptopodin 2 like)
- TCAP (titin-cap)
- TRIM54 (tripartite motif containing 54)
- TRIM63 (tripartite motif containing 63)
- UNC45B (unc-45 myosin chaperone B)
- XIRP2 (xin actin binding repeat containing 2)

Identifier: GO:0031674
Synonyms: I disc; isotropic disc; J disc
Parent terms: is a cellular anatomical structure; part of sarcomere
Child terms with annotated genes: Z disc (88)
